dendritic shaft (GO:0043198)
Rattus norvegicus, miEAA, GO Annotations indirect mature

microRNAs (11):
- rno-miR-93-5p
- rno-miR-133a-3p
- rno-miR-26a-5p
- rno-miR-200a-3p
- rno-miR-92a-3p
- rno-miR-34a-5p
- rno-miR-181a-5p
- rno-miR-30a-5p
- rno-miR-1-3p
- rno-miR-195-5p
- rno-miR-17-5p
